GO term: obsolete L-amino acid metabolic process
Species: Xenopus laevis
Database: Gene Ontology annotations
Description: OBSOLETE. The chemical reactions and pathways involving an L-amino acid.
Identifier: GO:0170033
Synonyms: L-alpha-amino acid metabolism; L-amino acid metabolism
Aspect: biological process
Evidence codes: IEA electronic annotation

Genes annotated directly (2):
- asl.L (argininosuccinate lyase L homeolog): acts upstream of or within, IEA
- got1.S (glutamic-oxaloacetic transaminase 1 homeolog): acts upstream of or within, IEA
